Organism: Arabidopsis thaliana
Source: Gene Ontology annotations
Aspect: biological process
Evidence codes: IBA biological aspect of ancestor; IEA electronic annotation

Genes annotated directly (5):
- TEJ (Poly (ADP-ribose) glycohydrolase (PARG)): involved in, IBA
- PARG2 (poly(ADP-ribose) glycohydrolase 2): involved in, IBA
- RHM3 (rhamnose biosynthesis 3): involved in, IEA
- RHM1 (rhamnose biosynthesis 1): involved in, IEA
- MUM4 (NAD-dependent epimerase/dehydratase family protein): involved in, IEA

Further genes annotated to more specific terms (48):
MUR4, AXS2, UDG4, RGP2, EBS1, UXS5, UXS3, PMM, CYT1, FKGP, UGD3, USP, RGP5, GFAT, UGD2, GlcNAc1pUT1, GlcNAc1pUT2, NRS/ER, AT5G46420, UXS6, UXS1, RGP1, CKS, GER2, MEE25,
GER1, UGD1, AT4G30570, MUR1, DUR, GMD1, UGP1, RGP3, AUD1, DIN9, UGE1, UGP3, UGE3, AT4G20460, UXS4, GNA1, RGP4, DRT101, AXS1, UGP2, MEE31, AT3G55590, UGT76B1

GO term: nucleotide-sugar metabolic process
The cellular chemical reactions and pathways involving nucleotide-sugars, any nucleotide-carbohydrate in which the distal phosphoric residue of a nucleoside 5'-diphosphate is in glycosidic linkage with a monosaccharide or monosaccharide derivative.
Identifier: GO:0009225
Synonyms: nucleotide-sugar metabolism
Parent terms: is a nucleoside phosphate metabolic process; is a carbohydrate derivative metabolic process
Child terms with annotated genes: UDP-alpha-D-glucose metabolic process (7); UDP-N-acetylglucosamine metabolic process (8); nucleotide-sugar biosynthetic process (42); UDP-N-acetylgalactosamine metabolic process (2); GDP-mannose metabolic process (10); UDP-D-xylose metabolic process (8); UDP-L-arabinose metabolic process (12); GDP-L-fucose metabolic process (5); UDP-glucuronate metabolic process (5); UDP-D-galactose metabolic process (1)
